Dystonia 7 torsion
Homo sapiens, Enrichr library Rare Diseases AutoRIF ARCHS4 Predictions

Set type: genes associated with a disease
Resource: https://amp.pharm.mssm.edu/geneshot/

Genes (200):
AASDHPPT, ABC7-42418200C9.1, ACTR3B, ACYP2, ALDOA, ANAPC15, APIP, ART3, ASB8, ATAT1, ATP5F1A, ATP5F1B, ATP6V0B, ATP6V0E2, BAG4, BLCAP, BLOC1S3, BMS1, BROX, BSCL2, C1orf174, C1orf56, C6orf62, CALM2, CAPN3,
CASP2, CCDC12, CCNC, CDK5, CDKL1, CH17-13I23.3, CHP1, CHST5, CIAPIN1, CNKSR2, CNOT9, COPS3, CRMP1, DCLRE1C, DCUN1D3, DDN, DNAJA2, ECH1, EFR3B, EIF1AD, EIF2B2, EIF2S1, EMC4, ENO2, EXOSC3,
EXOSC4, FAM241B, FAM76A, FBP2, FXYD6, GABARAPL2, GABRA3, GBP1P1, GET1, GPR85, GPS2, HMGN1, HMGN1P14, HNRNPA3P6, ISCA2, ITFG1, JPT1, KCNA7, KLHL30, KLHL7, LCMT1, LDAF1, LINC00674, LSM12, MAP1LC3B2,
MARCHF6, MDH1, MIEF2, MLLT11, MRLN, MRPL36, MRPL46, MRPS23, MT1X, MTHFD2P1, MTLN, MYO3B, NDUFA5, NDUFA8, NDUFA9, NDUFS2, NDUFV2, NDUFV2P1, NGRN, NOP16, NUDT19, NUTF2, P2RX2, PAFAH1B2, PAIP2,
PCDHB1, PCMT1, PCNX2, PDGFA, PGAM2, PNMA1, PPM1N, PSMA7, PSMB3, PSMC1P1, PSMC2, PSMD12, PSMD14, PSMG3, PUF60, PXMP4, RAD52, RAE1, RAP1GDS1, RBBP5, RBM8A, REEP1, RGS9, RHBDD2, RO60,
RP11-17M15.2, RP11-217O12.1, RP11-43P5.1, RP11-451G4.2, RP11-500M8.7, RP11-515E23.1, RP11-611O2.3, RP11-93O17.2, RSKR, RSRC1, RTN1, RTN3, SAR1A, SBNO1, SCOC, SENP2, SENP5, SKP1, SLC25A4, SLC30A2, SLC30A7, SLC36A2, SLC6A2, SLX4IP, SNRNP40,
SNRPA1, SNRPN, SPAG7, SPATA4, SPDYE21, SRPRB, SRSF6, STARD3NL, STRC, SUZ12P1, SYNJ2BP-COX16, TAF13, TBC1D7, TBCB, TERF2IP, THAP5, TIMM22, TIMM23, TMEM128, TMEM130, TMEM14A, TMEM33, TOX4, TPI1, TRA2A,
TRIM7, TRIM72, TSPYL1, TSR2, TTC39C, TTLL5, TUBA1A, TUBB2A, TUBB3, UBE2B, UBE2V2, UBTFL9, UQCRC1, USP11, VDAC2, VDAC3, WASF1, YTHDF2, YWHAQ, ZNF285, ZNF540, ZNF568, ZNF622, ZNF812P, ZNG1E
